purine nucleotides de novo biosynthesis Homo sapiens PWY-841
Homo sapiens, Enrichr library HumanCyc 2016

Set type: genes taking part in a curated pathway
Resource: http://humancyc.org/

Genes (45):
ADSL, ADSS1, ADSS2, AK1, AK2, AK3, AK4, AK5, AK7, AK8, ATIC, ATP5F1A, ATP5F1B, ATP5F1C, ATP5F1D, ATP5F1E, ATP5F1EP2, ATP5ME, ATP5MF, ATP5MG, ATP5MGL, ATP5PB, ATP5PD, DMAC2L, GART,
GMPS, GUK1, IMPDH1, IMPDH2, MT-ATP6, MT-ATP8, NME1, NME2, NME2P1, NME3, NME4, NME5, NME6, NME7, PAICS, PFAS, PPAT, RRM1, RRM2, RRM2B
